microRNA set: GO0030206 chondroitin sulfate biosynthetic process
Species: Homo sapiens
Database: miEAA, miRWalk GO mature

microRNAs (31):
- hsa-let-7b-5p
- hsa-miR-1-3p
- hsa-miR-10b-5p
- hsa-miR-122-5p
- hsa-miR-124-3p
- hsa-miR-125b-5p
- hsa-miR-126-5p
- hsa-miR-130b-3p
- hsa-miR-133a-3p
- hsa-miR-15b-5p
- hsa-miR-16-5p
- hsa-miR-186-5p
- hsa-miR-192-5p
- hsa-miR-193b-3p
- hsa-miR-19b-3p
- hsa-miR-215-5p
- hsa-miR-26b-5p
- hsa-miR-335-5p
- hsa-miR-339-5p
- hsa-miR-342-3p
- hsa-miR-3691-5p
- hsa-miR-375-3p
- hsa-miR-484
- hsa-miR-615-3p
- hsa-miR-671-3p
- hsa-miR-671-5p
- hsa-miR-744-5p
- hsa-miR-766-3p
- hsa-miR-9-5p
- hsa-miR-92a-3p
- hsa-miR-98-5p
